# Hydronephrosis

Organism: Homo sapiens
Source: Enrichr library PheWeb 2019
Set type: genes mapped to variants associated with a trait
Resource: http://pheweb.sph.umich.edu/

Genes (24):
ACSM4, AGBL1, AKAP1, APPL1, ASB7, CACNA1A, CD163L1, CDK6, CRADD, DOCK2, DUSP10, GRM7, HHIPL2, INSC, KDM4C, LSP1P1, MSI2, NDUFS4, PTPRT, SLC1A4, SLC9A9, ST6GALNAC3, TMCO4, ZNF521
